Organism: Homo sapiens
Source: Enrichr library Cancer Cell Line Encyclopedia
Set type: genes highly expressed in a cancer cell line relative to other lines
Resource: https://portals.broadinstitute.org/ccle/home

Genes (166):
PRDM12, GNAO1-AS1, STGC3, NLRP14, CYP2W1, IRF2BP1, FBLN2, LOC647589, CLBA1, SSX1, CYP11A1, CLPTM1, KCNQ1DN, MKRN7P, CCER1, KCNC3, SLC24A2, PDX1, SSTR3, HIVEP3, LOC401442, ART4, TSPEAR-AS1, SLC12A3, CACNG8,
LOC100505964, SHISA7, CXCR1, LOC643650, AURKC, BANF2, CYLC1, C4BPB, FANCD2OS, URI1, SPATC1, XTBD1, PGRMC2, ANKRD60, INSRR, ARPIN, ACKR5, SSX3, LOC286114, TNR, LMX1B, AZIN2, LOC100133461, LOC100507433, ATP1A1-AS1,
SPATA22, C14orf180, LOC400692, LOC100505942, TBC1D26, PORCN, HCRTR1, FAM228A, LOC100506790, HAO2, ADORA1, CTRB2, CDH10, FATE1, KIRREL3, SIGLEC1, ZNF570, BMPER, ADIG, CFAP100, UBE2G1, C11orf40, C8orf58, TPPP2, PIEZO2,
B3GAT1-DT, JPH2, KSR1, SLC22A7, RPGRIP1, SPATA31F2P, MGARP, LOC100506553, MAGI1-IT1, HSD3B1, CYP26B1, RHOV, CACNA1S, ADAMTS15, DCAF4L2, LINC00482, GIPC3, IDI2, ZNF501, LOC400752, C3orf36, CIMIP2B, TTLL2, LOC100505659, TTTY5,
LOC283688, HCCS, FGF8, CLEC10A, LOC100506251, LINC00189, H1-7, CDX4, C10orf67, KCNB1, MYPOP, TMEM52B, HPS5, DEFB118, C22orf23, XAGE3, KLF17, ANGPTL8, APRG1, NLGN2, SPACA1, FBP2, CCL21, RAX2, SLC18A3,
SLFNL1, MYO16, ACP4, C1QA, TSPO2, FLJ40288, NLGN4X, ZNF740, LOC100507596, MAGEA4, PRB1, COL4A6, LOC100507146, EFNA2, H1-8, PRM1, TAC4, GAS6-DT, CCN5, CCDC185, NPAS3, LOC100130548, RFX2, DKFZP434J0226, GPR37L1,
LOC100507421, SSPOP, LOC402160, CCDC60, IGLON5, MRGPRX2, DNM1P46, TMC1, SCTR, GJA3, PCDHGB6, VIT, NMUR1, WWTR1-AS1, VGLL3, SLCO2A1

Gene set: SNU738 CENTRAL NERVOUS SYSTEM
